# gps2

Organism: Homo sapiens
Source: Harmonizome dataset GeneRIF Biological Term Annotations
Set type: biological term
Association: gene-biological term associations from literature-supported statements describing functions of genes
Measurement: association by literature curation

G protein pathway suppressor 2. This gene encodes a protein involved in G protein-mitogen-activated protein kinase (MAPK) signaling cascades. When overexpressed in mammalian cells, this gene could potently suppress a RAS- and MAPK-mediated signal and interfere with JNK activity, suggesting that the function of this gene may be signal repression. The encoded protein is an integral subunit of the NCOR1-HDAC3 (nuclear receptor corepressor 1-histone deacetylase 3) complex, and it was shown that the complex inhibits JNK activation through this subunit and thus could potentially provide an alternative mechanism for hormone-mediated antagonism of AP1 (activator protein 1) function. [provided by RefSeq, Jul 2008] (NCBI Entrez Gene Database, 2874)

Genes (13):
MAPK8, MSH5, VAPA, NCOR2, NR1H2, NR1H3, GPS2, ESR1, HDAC3, RFX4, MSH4, ABCG1, NCOR1
